Structure: lacrimal gland epithelium
Species: Mus musculus
Database: Alliance of Genome Resources curated wild-type expression
Identifier: EMAPA:36515
Parent terms: part of lacrimal gland
Aspect: anatomical structure

Genes expressed here (12):
- Adamts18 (ADAM metallopeptidase with thrombospondin type 1 motif 18): (TS28, RNA in situ) PMID:35240198; (TS24, RNA in situ) PMID:35240198; 1 more
- Akt1 (Akt serine/threonine kinase 1): (TS27, immunohistochemistry) PMID:28511845
- Cdh1 (cadherin 1): (TS27, immunohistochemistry) PMID:28511845; (TS26, immunohistochemistry) PMID:31221639; 2 more
- Edar (ectodysplasin-A receptor): (TS24, RNA in situ) PMID:31221639; (TS25, RNA in situ) PMID:31221639; 1 more
- Krt19 (keratin 19): (TS26, immunohistochemistry) PMID:31221639; (TS25, immunohistochemistry) PMID:31221639
- Mapk1 (mitogen-activated protein kinase 1): (TS27, immunohistochemistry) PMID:28511845
- Mapk3 (mitogen-activated protein kinase 3): (TS27, immunohistochemistry) PMID:28511845
- Mir205 (microRNA 205): (TS24, knock-in reporter) PMID:28511845; (TS27, knock-in reporter) PMID:28511845
- Mki67 (antigen identified by monoclonal antibody Ki 67): (TS27, immunohistochemistry) PMID:28511845
- Pard3 (par-3 family cell polarity regulator): (TS28, immunohistochemistry) PMID:35240198
- Runx1 (runt related transcription factor 1): (TS25, knock-in reporter) PMID:23532528; (TS28, knock-in reporter) PMID:23532528; 1 more
- Tjp1 (tight junction protein 1): (TS28, immunohistochemistry) PMID:35240198
